Organism: Homo sapiens
Source: Enrichr library ENCODE Histone Modifications 2015 (part 1 of 2)
Set type: genes marked by a histone modification in a cell type, from ChIP-seq
Resource: http://genome.ucsc.edu/ENCODE/downloads.html

Genes (3221):
A4GALT, AADAT, AARD, AARS1, ABCA1, ABCA17P, ABCA2, ABCA3, ABCG2, ABCG4, ABCG5, ABCG8, ABL2, ABTB2, ACBD4, ACE, ACHE, ACMSD, ACOT12, ACOXL, ACP7, ACR, ACSBG1, ACSL4, ACSL6,
ACSM1, ACSS3, ACTA1, ACTN1, ACVR1, ACVR1B, ACVR1C, ACVR2A, ACVR2B, ACVRL1, ADAD1, ADAM11, ADAM23, ADAM33, ADAMTS1, ADAMTS10, ADAMTS14, ADAMTS16, ADAMTS19, ADAMTS2, ADAMTS20, ADAMTS3, ADAMTS7, ADAMTS9, ADAMTS9-AS2,
ADAMTSL2, ADAMTSL3, ADAMTSL4, ADAMTSL5, ADAP2, ADCY6, ADCY8, ADCY9, ADGRA2, ADGRA3, ADGRB1, ADGRB2, ADGRB3, ADGRE1, ADGRE3, ADGRG2, ADGRG6, ADGRL2, ADGRV1, ADM, ADM2, ADORA2A-AS1, ADORA2B, ADRA1A, ADRA1D,
ADRA2A, ADRB1, ADRB3, ADSS1, AEBP1, AFAP1L1, AGAP7P, AGBL4, AGRN, AGT, AGTR1, AGXT, AHCY, AHNAK, AHSP, AIF1L, AIFM3, AIG1, AJUBA, AK1, AK4, AK5, AKAIN1, AKAP12, AKAP7,
AKNAD1, AKR1E2, AKR7A3, AKT2, ALDH1L1, ALDH7A1, ALKAL1, ALMS1P1, ALOX15, ALOXE3, ALS2CL, ALX3, AMER2, AMER3, AMIGO1, AMIGO2, AMN, AMOTL1, AMPD3, AMPH, ANGPTL4, ANK3, ANKK1, ANKMY2, ANKRD13B,
ANKRD18A, ANKRD18B, ANKRD18DP, ANKRD19P, ANKRD27, ANKRD31, ANKRD34B, ANKRD34C, ANKRD35, ANKRD36BP2, ANKRD50, ANKUB1, ANO3, ANO4, ANPEP, ANTXR1, ANXA3, AOC4P, AP1M2, APBB1, APC2, APCDD1, APCDD1L, APLN, APLP1,
APOC1, APOC1P1, APOE, AQP5, ARC, ARFGEF3, ARG2, ARHGAP20, ARHGAP22, ARHGAP23, ARHGAP26, ARHGAP27P1, ARHGAP29, ARHGAP40, ARHGAP44, ARHGAP8, ARHGEF11, ARHGEF16, ARHGEF17, ARHGEF26, ARHGEF26-AS1, ARHGEF3, ARHGEF37, ARHGEF4, ARHGEF6,
ARHGEF7, ARID3C, ARK2C, ARL4A, ARL4C, ARL5C, ARMCX1, ARMH4, ARPIN, ARPIN-AP3S2, ARRB1, ARRDC4, ARSJ, ART1, ART5, ARVCF, ARX, ASAP3, ASB13, ASCL4, ASIC1, ASPHD1, ASTN1, ASXL3, ATCAY,
ATOH1, ATOH7, ATP12A, ATP13A4, ATP1A1, ATP1B1, ATP1B2, ATP6V1C2, ATP8A2, ATP8B1, ATP9A, ATXN2L, AVP, AVPR1B, AWAT1, B3GALNT1, B3GALT5-AS1, B3GAT1, B3GAT2, B3GNT3, B3GNT5, B4GALNT1, B4GALNT4, BAALC, BAALC-AS2,
BACE1, BACE2, BACH2, BAHCC1, BAIAP2, BAIAP3, BAMBI, BANF2, BANK1, BARHL2, BARX1, BARX2, BCAN, BCAR3, BCL2L11, BCL7A, BCL9, BDNF, BEAN1, BEGAIN, BEND4, BEND5, BHLHE22, BHLHE23, BHLHE41,
BHMT, BICC1, BICDL1, BICDL2, BIK, BIN1, BLID, BLVRB, BMERB1, BMI1, BMP3, BMP4, BMPR1B, BNC1, BNC2, BOC, BOK, BOK-AS1, BPIFA3, BRINP1, BRINP2, BRINP3, BRSK2, BRWD1, BSG,
BSN, BSN-DT, BSPRY, BSX, BTBD17, BTC, BTN1A1, BZW2, C10orf67, C11orf86, C11orf96, C12orf56, C14orf132, C14orf39, C16orf96, C1orf115, C1orf159, C1orf21, C1QL1, C1QL3, C1QL4, C1QTNF1, C1QTNF12, C1QTNF2, C1QTNF4,
C22orf23, C2CD4A, C2CD4C, C2orf72, C3orf70, C3orf80, C5orf52, C6orf132, C6orf141, C7orf57, C8orf34, C8orf58, C9orf50, CA14, CA2, CA3, CA7, CABP1, CABP7, CACFD1, CACHD1, CACNA1A, CACNA1H, CACNA2D1, CACNA2D3,
CACNB2, CACNB3, CACNB4, CACNG4, CACTIN-AS1, CADM2, CADM4, CADPS, CADPS2, CALB1, CALB2, CALCA, CALCB, CALCR, CALHM5, CALM3, CALY, CAMK2B, CAMK2N1, CAMK2N2, CAMKK1, CAMKV, CAMSAP3, CAND2, CAP2,
CAPN5, CAPN6, CAPN8, CARD6, CARNS1, CARTPT, CASC15, CASKIN1, CASR, CATSPERZ, CAV3, CAVIN1, CAVIN2, CAVIN4, CBARP, CBLIF, CBLN1, CBR3, CBS, CBX2, CBX7, CCDC112, CCDC140, CCDC169, CCDC169-SOHLH2,
CCDC170, CCDC175, CCDC178, CCDC180, CCDC186, CCDC3, CCDC40, CCDC68, CCDC71L, CCDC8, CCDC85A, CCKBR, CCL16, CCL20, CCL23, CCN1, CCN2, CCN5, CCNA1, CCNB2, CCND1, CCNO, CCNP, CCSER1, CD109,
CD14, CD1B, CD247, CD300E, CD300LD, CD300LD-AS1, CD33, CD34, CD38, CD7, CD8A, CDA, CDC14B, CDC20B, CDC27, CDC42BPG, CDC42EP1, CDCP1, CDCP2, CDH1, CDH11, CDH12, CDH13, CDH15, CDH2,
CDH23, CDH24, CDH3, CDH6, CDHR1, CDIP1, CDK20, CDKL5, CDKN1C, CDKN2A-AS1, CDKN2B, CDO1, CDR2L, CDS1, CDX2, CEBPA, CELSR2, CELSR3, CEMIP, CEMIP2, CENPV, CEP112, CEP126, CEP15, CEP170B,
CERCAM, CERS1, CERS3, CFAP184, CFAP221, CFAP276, CFAP300, CFAP57, CFAP58, CFAP74, CFAP77, CFAP90, CFAP97D1, CFD, CFTR, CGB7, CGN, CGNL1, CGREF1, CH25H, CHD5, CHL1, CHMP7, CHN1, CHP2,
CHRD, CHRDL1, CHRDL2, CHRM2, CHRNA2, CHRNA3, CHRNA7, CHRNB2, CHST1, CHST13, CHST9, CHSY3, CHTF18, CIART, CIBAR1P2, CILP2, CIMAP3, CIMIP6, CITED1, CITED4, CIZ1, CKAP4, CKB, CKLF, CKLF-CMTM1,
CKM, CLCNKA, CLDN11, CLDN12, CLDN25, CLDN3, CLDN6, CLDN7, CLEC14A, CLEC4G, CLEC4GP1, CLGN, CLIC3, CLIC6, CLMP, CLSTN2, CLTCL1, CLVS2, CLXN, CMA1, CMKLR2, CMTM2, CMTM3, CMTM4, CMTM8,
CNDP1, CNFN, CNGA3, CNIH3, CNKSR3, CNN1, CNR1, CNRIP1, CNTN1, CNTN4, CNTN5, CNTNAP2, CNTNAP5, COBLL1, COCH, COL11A1, COL12A1, COL14A1, COL15A1, COL1A1, COL21A1, COL23A1, COL24A1, COL25A1, COL26A1,
COL2A1, COL4A3, COL4A4, COL5A1, COL5A2, COL5A3, COL6A1, COL6A5, COL8A1, COL9A2, COL9A3, COLEC12, COLGALT2, COMP, COPS9, COPZ2, CORO2B, COX17, COX6B2, COX6C, COXFA4L2, CPAMD8, CPED1, CPLX1, CPN1,
CPNE2, CPNE5, CPNE6, CPQ, CPT1C, CPVL, CPXM1, CPXM2, CPZ, CR1, CR1L, CRABP1, CRACDL, CRAMP1, CREB3L1, CREG2, CRH, CRHBP, CRIP1, CRIP2, CRISPLD1, CRLF1, CRLF2, CRPPA, CRTAC1,
CRTC1, CRX, CRYAB, CRYBA2, CRYBA4, CRYGD, CRYGN, CSMD3, CSNK1D, CSPG4, CSPG5, CSRP2, CST11, CST6, CST9L, CTCF, CTDSPL, CTNNA1, CTNNA3, CTNNB1, CTNND2, CTSE, CTSF, CTSG, CTSL,
CTSV, CTTNBP2, CX3CL1, CXADR, CXCL1, CXCL12, CXCL16, CXCL2, CXCL3, CXCL5, CXCL6, CXCR5, CYGB, CYP1B1, CYP24A1, CYP26A1, CYP26B1, CYP26C1, CYP27A1, CYP27B1, CYP2A6, CYP2E1, CYP2F1, CYP2U1, CYP4A22,
CYP4F22, CYP4F3, CYTL1, DAAM2, DAB1, DAB2, DACH1, DAW1, DBN1, DBNDD1, DBNDD2, DCC, DCHS1, DCHS2, DCLK1, DCLK2, DCST1, DCST2, DDAH1, DDIT4L, DDX25, DEF8, DEFA6, DEFB1, DEFB128,
DEFB132, DEGS2, DENND1B, DENND5A, DEPDC1, DEUP1, DGCR5, DGCR6, DGCR6L, DGKG, DGKZ, DHDH, DHH, DIPK1B, DIPK2B, DIRAS1, DIRAS2, DIRAS3, DISC1, DIXDC1, DKFZP434A062, DKK1, DKK2, DKKL1, DLEU7,
DLG3, DLG5, DLGAP4, DLK1, DLK2, DLL3, DLL4, DLX1, DLX2, DLX3, DMP1, DMRT1, DMRT3, DMRTA1, DMRTA2, DNAAF11, DNAAF3, DNAAF9, DNAH11, DNAH14, DNAI2, DNAJC22, DNAJC28, DNER, DNM1,
DNM3, DNMT3B, DOC2A, DOC2B, DOCK3, DOCK4, DOCK5, DOCK8-AS1, DOK5, DOK6, DOK7, DPF1, DPP9, DPY19L2, DPY19L2P4, DPYS, DPYSL3, DPYSL5, DRAXIN, DRC11, DRC12, DRC2, DRC4, DRD1, DRD2,
DRD4, DRGX, DSC3, DSEL, DSP, DSTN, DTNA, DUOX2, DUOXA2, DUSP15, DUSP26, DUSP3, DUSP6, DUSP9, DYDC1, DYDC2, DYNAP, DYNC1I1, DYNC1LI2, DYNC2H1, DYNLRB2, DYNLT5, DYSF, EBF3, EBF4,
EBNA1BP2, ECEL1, ECEL1P2, EDARADD, EDIL3, EDNRA, EEF1A2, EEFSEC, EFEMP1, EFHC2, EFNA1, EFNA3, EFNA5, EFNB2, EFNB3, EFS, EGFR, EGLN3, EGR1, EGR2, EGR4, EHD2, EID2, EIF4E1B, EIF4E3,
EIF5A2, ELAPOR1, ELAPOR2, ELAVL2, ELAVL3, ELAVL4, ELFN2, ELMOD1, ELN, ELOVL3, ELOVL4, ELOVL7, EMBP1, EMCN, EMILIN2, EMILIN3, EML5, EMP2, ENAH, ENDOV, ENOX1, ENPEP, ENPP1, ENPP5, ENTPD3,
ENTPD8, ENTREP2, EOMES, EPAS1, EPB41L4A, EPB41L4A-DT, EPCAM, EPHA10, EPHA5, EPHA6, EPHA7, EPHB2, EPHB4, EPHB6, EPHX3, EPHX4, EPN3, EPOR, EPS8, EQTN, ERBB3, ERBB4, ERC1, ERC2, EREG,
ERF, ERICH3, ERICH5, ERVMER34-1, ESM1, ESPN, ESRP1, ESRRG, ESX1, ETNPPL, ETV1, ETV4, ETV7, EVC2, EVI5, EXD3, EYA1, EYA4, F13A1, F2R, F2RL1, F3, FA2H, FAAH, FABP1,
FABP7, FADS6, FAM107B, FAM124A, FAM124B, FAM131B, FAM133A, FAM135B, FAM13C, FAM149A, FAM163A, FAM163B, FAM167A, FAM169A, FAM171A1, FAM171A2, FAM181B, FAM184B, FAM201A, FAM234B, FAM3B, FAM43A, FAM81A, FAM89A, FANCE,
FANK1, FARP1, FAT4, FAXC, FBLIM1, FBLL1, FBLN1, FBLN7, FBN2, FBN3, FBXL2, FBXL3, FBXL7, FBXO17, FBXO27, FCGRT, FER1L6, FERD3L, FERMT1, FERMT2, FEV, FEZF2, FGD1, FGD3, FGF10,
FGF11, FGF14, FGF17, FGF2, FGF20, FGF21, FGF3, FGF4, FGF5, FGF9, FGFR2, FGFR3, FGFR4, FGFRL1, FHIP1A, FHL5, FIBCD1, FIGN, FIGNL2, FKBP1B, FKBP9, FKBPL, FLJ22184, FLJ35024, FLJ36777,
FLJ40194, FLJ42351, FLJ43390, FLJ44511, FLJ90757, FLNC, FLOT2, FLT1, FLT3, FLT4, FMN2, FMNL2, FNBP1L, FNDC4, FNDC5, FNIP2, FOS, FOSB, FOXA3, FOXB1, FOXB2, FOXC2, FOXD3, FOXE1, FOXE3,
FOXG1, FOXI3, FOXJ1, FOXL2, FOXL2NB, FOXP2, FRAT1, FRAT2, FREM2, FREM3, FRG1, FRG1BP, FRMD4B, FRMD5, FRMPD1, FRRS1L, FRS3, FRY, FRZB, FSIP2, FST, FSTL1, FSTL3, FSTL4, FSTL5,
FUT1, FUT2, FUT9, FXYD3, FXYD6, FXYD6-FXYD2, FXYD7, FZD1, FZD2, FZD8, G0S2, G6PC1, GAA, GAB2, GAB3, GABARAPL1, GABRA1, GABRA2, GABRA4, GABRB1, GABRB2, GABRD, GAD1, GAD2, GADL1,
GAL, GAL3ST4, GALNT10, GALNT11, GALNT16, GALNT18, GALNT3, GALNTL6, GALR1, GALR2, GALR3, GAMT, GAREM1, GARIN1B, GARIN5B, GAS2L1, GAS2L2, GAS6, GASK1A, GATA4, GATA6, GBX1, GBX2, GCAT, GCGR,
GCKR, GCLC, GCM2, GDAP1L1, GDF1, GDF11, GDF15, GDF3, GDF7, GDNF, GDPD5, GFI1, GFPT2, GFRA2, GFRA3, GFRA4, GGT7, GGTA1P, GH2, GHR, GHSR, GIMAP7, GIPC1, GIPC2, GIPC3,
GJA1, GJA10, GJA5, GJB2, GJB6, GJC1, GJC3, GJD2, GLB1L2, GLB1L3, GLI1, GLI3, GLIPR2, GLIS3, GLRA3, GLRA4, GLRB, GLS2, GLT1D1, GLT8D2, GLTPD2, GLUL, GLYATL2, GMEB1, GMNC,
GNA11, GNAI1, GNAL, GNAO1, GNAO1-AS1, GNAQ, GNAS-AS1, GNG13, GNGT1, GNL3L, GNPDA1, GOLGA7B, GOLM1, GP1BB, GP5, GPAT3, GPC1, GPC4, GPC5, GPM6A, GPM6B, GPNMB, GPR101, GPR119, GPR12,
GPR137B, GPR149, GPR153, GPR158, GPR161, GPR176, GPR26, GPR27, GPR3, GPR31, GPR37, GPR37L1, GPR4, GPR61, GPR62, GPR63, GPR68, GPR83, GPR88, GPRC5A, GPRC5B, GPRC5C, GPRC5D, GPRIN2, GPRIN3,
GPSM1, GPX5, GRB14, GREB1L, GREM1, GREM2, GRHL2, GRIA2, GRIA4, GRID1, GRID2, GRIK2, GRIN1, GRIN2A, GRIN2C, GRIN2D, GRIN3B, GRM3, GRM7, GRM8, GRPR, GRTP1, GSC2, GSDMA, GSG1L,
GSTA5, GSX1, GSX2, GTF2IRD1, GUCY1A1, GUCY1A2, GUCY2D, GULP1, GXYLT2, GYS2, H1-0, H1-10, H1-10-AS1, HABP4, HACD1, HAND1, HAP1, HAPLN1, HAPLN3, HAS2, HAS2-AS1, HAS3, HBA1, HBA2, HBBP1,
HBM, HBQ1, HCG4, HCK, HCN2, HCRTR1, HCRTR2, HDAC11, HDAC9, HDGFL2, HEBP1, HECA, HECW1, HECW2, HELB, HEMGN, HERC3, HES2, HES3, HES4, HES5, HES7, HEY1, HEY2, HHATL,
HHIP, HIP1R, HIPK2, HIVEP1, HLF, HMCN1, HMGA1P7, HMGA2, HMGCLL1, HMGN1, HMX2, HOMER2, HOMER3, HOXA11, HOXA11-AS, HOXA2, HOXB2, HOXB9, HOXD3, HPGD, HPSE, HPSE2, HR, HRH2, HRH3,
HRK, HS3ST1, HS3ST3B1, HS3ST6, HS6ST3, HSD11B1L, HSD11B2, HSD17B13, HSF4, HSPA12B, HSPB2, HSPB2-C11orf52, HSPB3, HTR1B, HTR1E, HTR2A, HTR3C, HTR3D, HTR6, HTR7, HTR7P1, HUNK, HYKK, HYMAI, ICA1,
ICAM5, ID1, IDO2, IER5L, IFNA22P, IFNA5, IFNA6, IFNA7, IFTAP, IGDCC3, IGF1R, IGF2BP1, IGFBP1, IGFBP3, IGFBP4, IGFBPL1, IGFL4, IGLL1, IGLON5, IGSF9, IHH, IL11, IL12RB2, IL17C, IL17RC,
IL17RD, IL1RAPL1, IL6, ILDR2, IMPDH1, INA, INPP4B, INSL4, INSL5, INSM1, INSM2, IQCF4P, IQCJ, IQCJ-SCHIP1, IQSEC1, IQSEC2, IQUB, IRAG1-AS1, IRAK3, IRF2BP2, IRX3, ISL2, ISLR2, ISM1, ISM2,
ITGA1, ITGA2, ITGA6, ITGB3, ITGB4, ITGB5, ITGB8, ITM2C, ITPKA, ITSN1, IZUMO1R, JCAD, JHY, JPH1, JPH2, JPH3, JPH4, KANK1, KANK3, KANSL1L, KATNAL2, KBTBD11, KBTBD12, KBTBD2, KCNA1,
KCNA10, KCNA4, KCNA7, KCNB2, KCNC2, KCNC3, KCNC4, KCNG1, KCNG3, KCNH1, KCNH2, KCNH3, KCNH4, KCNH7, KCNH8, KCNJ10, KCNJ12, KCNJ3, KCNJ4, KCNJ8, KCNK10, KCNK12, KCNK13, KCNK6, KCNMB3,
KCNMB4, KCNN1, KCNN2, KCNQ1, KCNQ1DN, KCNQ2, KCNQ4, KCNS1, KCNS2, KCNS3, KCNT2, KCNV1, KCTD12, KCTD17, KCTD7, KCTD8, KDF1, KHDRBS2, KHDRBS3, KIAA1217, KIAA1549, KIAA1614, KIF13A, KIF17, KIF19,
KIF26B, KIF5A, KIF7, KIFC3, KIRREL2, KISS1R, KITLG, KL, KLB, KLC3, KLF1, KLF14, KLF2, KLF4, KLF5, KLF8, KLHL23, KLHL25, KLHL32, KLHL35, KLK10, KLK12, KLK4, KLK6, KLRG2,
KREMEN1, KREMEN2, KRT18, KRT18P55, KRT31, KRT34, KRT6B, KRT8P41, KRTAP10-12, KRTAP10-2, KRTAP16-1, KRTAP5-2, KRTAP5-3, KRTAP5-6, KSR2, L3MBTL1, L3MBTL2, LAIR1, LAMA2, LAMA3, LAMA4, LAMA5, LAMB1, LAMB2, LAPTM4B,
LARGE2, LARP6, LAYN, LCA5L, LCE2A, LCN2, LCN6, LCNL1, LEF1, LGALS7B, LGI2, LGI3, LGMN, LGR4, LGR5, LGR6, LHCGR, LHFPL3, LHX1, LHX2, LHX4, LHX6, LHX8, LHX9, LIF,
LILRA5, LILRB2, LILRB5, LIMA1, LIMCH1, LIN28A, LIN28B, LIN7A, LINC00092, LINC00111, LINC00160, LINC00242, LINC00254, LINC00273, LINC00326, LINC00327, LINC00472, LINC00473, LINC00475, LINC00487, LINC00574, LINC01235, LINC01553, LINC01558, LINC01630,
LINC02389, LINC02693, LINC02875, LINC02897, LINC02908, LINC03042, LINC03147, LINGO3, LIPE, LIPG, LKAAEAR1, LLGL1, LLGL2, LMO1, LMO3, LMOD1, LMTK3, LMX1A, LOC100126784, LOC100128292, LOC100128640, LOC100128977, LOC100129620, LOC100129935, LOC100130148,
LOC100130155, LOC100130386, LOC100130581, LOC100130899, LOC100131320, LOC100132215, LOC100133286, LOC100144602, LOC100271836, LOC100287314, LOC100287482, LOC100287846, LOC100288748, LOC100288974, LOC100294362, LOC100499466, LOC100499484, LOC100506012, LOC100506033, LOC100506035, LOC100506190, LOC100506343, LOC100506394, LOC100506421, LOC100506757,
LOC100506779, LOC100506783, LOC100506939, LOC100506994, LOC100507096, LOC100507140, LOC100507218, LOC100507421, LOC100507588, LOC100653515, LOC143666, LOC144481, LOC145216, LOC145837, LOC145845, LOC148709, LOC149773, LOC149837, LOC149950, LOC150568, LOC151174, LOC151534, LOC154872, LOC157627, LOC253962,
LOC255130, LOC283299, LOC283392, LOC283683, LOC283731, LOC283856, LOC284798, LOC284801, LOC285548, LOC285796, LOC286002, LOC286189, LOC338651, LOC339529, LOC339788, LOC340113, LOC348761, LOC386597, LOC388387, LOC389023, LOC389043, LOC389332, LOC390858, LOC392232, LOC400548

Gene list: H3K27me3 GM12878 hg19
